Amnion epithelial cell, Amniotic membrane
Homo sapiens, CellMarker 2.0

Cell Ontology: CL:0002536
Papers: Stem cell characteristics of amniotic epithelial cells. Stem cells (Dayton, Ohio) 2005 (PMID 16081662)
Tissue: Amniotic membrane
Condition: normal

Marker genes (2):
- NANOG (Nanog homeobox): experiment (PMID 16081662)
- POU5F1 (POU class 5 homeobox 1): experiment (PMID 16081662)
